Organism: Candidozyma auris
Source: Gene Ontology annotations
Aspect: molecular function
Evidence codes: IEA electronic annotation

Genes annotated directly (2):
- CJI97_005338: enables, IEA
- B9J08_002890: enables, IEA

GO term: oxidized purine nucleobase lesion DNA N-glycosylase activity
Catalysis of the removal of oxidized purine bases by cleaving the N-C1' glycosidic bond between the oxidized purine and the deoxyribose sugar. The reaction involves the formation of a covalent enzyme-substrate intermediate. Release of the enzyme and free base by a beta-elimination or a beta, gamma-elimination mechanism results in the cleavage of the DNA backbone 3' of the apurinic (AP) site.
Identifier: GO:0008534
Synonyms: oxidized purine base lesion DNA N-glycosylase activity
Parent terms: is a oxidized base lesion DNA N-glycosylase activity
Child terms with annotated genes: 8-oxo-7,8-dihydroguanine DNA N-glycosylase activity (1)
